# chromaffin granule lumen

Organism: Xenopus tropicalis
Source: Gene Ontology annotations
Aspect: cellular component
Evidence codes: IEA electronic annotation

The volume enclosed by the membrane of a chromaffin granule.

Genes annotated directly (1):
- dbh (dopamine beta-hydroxylase (dopamine beta-monooxygenase)): located in, IEA

Identifier: GO:0034466
Parent terms: is a secretory granule lumen; part of chromaffin granule
